Chromosome 15
Mus musculus, miEAA, miRBase Chromosomes mature

microRNAs (87):
mmu-let-7b-3p, mmu-let-7b-5p, mmu-let-7c-2-3p, mmu-let-7c-5p, mmu-miR-12186-3p, mmu-miR-12186-5p, mmu-miR-12187-3p, mmu-miR-12187-5p, mmu-miR-1249-3p, mmu-miR-1249-5p, mmu-miR-1291, mmu-miR-148b-3p, mmu-miR-148b-5p, mmu-miR-151-3p, mmu-miR-151-5p, mmu-miR-1898, mmu-miR-1907, mmu-miR-1941-3p, mmu-miR-1941-5p, mmu-miR-1942, mmu-miR-1943-3p, mmu-miR-1943-5p, mmu-miR-196a-2-3p, mmu-miR-196a-5p, mmu-miR-28c,
mmu-miR-3079-3p, mmu-miR-3079-5p, mmu-miR-3080-3p, mmu-miR-3080-5p, mmu-miR-30b-3p, mmu-miR-30b-5p, mmu-miR-30d-3p, mmu-miR-30d-5p, mmu-miR-33-3p, mmu-miR-33-5p, mmu-miR-3964, mmu-miR-5113, mmu-miR-599, mmu-miR-615-3p, mmu-miR-615-5p, mmu-miR-6392-3p, mmu-miR-6392-5p, mmu-miR-6393, mmu-miR-688, mmu-miR-6951-3p, mmu-miR-6951-5p, mmu-miR-6952-3p, mmu-miR-6952-5p, mmu-miR-6953-3p, mmu-miR-6953-5p,
mmu-miR-6954-3p, mmu-miR-6954-5p, mmu-miR-6955-3p, mmu-miR-6955-5p, mmu-miR-6956-3p, mmu-miR-6956-5p, mmu-miR-6957-3p, mmu-miR-6957-5p, mmu-miR-6958-3p, mmu-miR-6958-5p, mmu-miR-6959-3p, mmu-miR-6959-5p, mmu-miR-6960-3p, mmu-miR-6960-5p, mmu-miR-6961-3p, mmu-miR-6961-5p, mmu-miR-6962-3p, mmu-miR-6962-5p, mmu-miR-6963-3p, mmu-miR-6963-5p, mmu-miR-7117-3p, mmu-miR-7117-5p, mmu-miR-7118-3p, mmu-miR-7118-5p, mmu-miR-7212-3p,
mmu-miR-7212-5p, mmu-miR-7213-3p, mmu-miR-7213-5p, mmu-miR-7648-3p, mmu-miR-7648-5p, mmu-miR-7676-3p, mmu-miR-7676-5p, mmu-miR-7684-3p, mmu-miR-7684-5p, mmu-miR-8097, mmu-miR-875-3p, mmu-miR-875-5p
